# il1rn

Organism: Homo sapiens
Source: Harmonizome dataset GeneRIF Biological Term Annotations
Set type: biological term
Association: gene-biological term associations from literature-supported statements describing functions of genes
Measurement: association by literature curation

interleukin 1 receptor antagonist. The protein encoded by this gene is a member of the interleukin 1 cytokine family. This protein inhibits the activities of interleukin 1, alpha (IL1A) and interleukin 1, beta (IL1B), and modulates a variety of interleukin 1 related immune and inflammatory responses. This gene and five other closely related cytokine genes form a gene cluster spanning approximately 400 kb on chromosome 2. A polymorphism of this gene is reported to be associated with increased risk of osteoporotic fractures and gastric cancer. Four alternatively spliced transcript variants encoding distinct isoforms have been reported. [provided by RefSeq, Jul 2008] (NCBI Entrez Gene Database, 3557)

Genes (29):
BTG1, CCND1, CCR5, CLK1, FCGR2A, GATA1, GDF15, GSTM1, GZMB, HAMP, IFI27, IL10, IL12RB2, IL1A, IL1B, IL1R1, IL1RN, IL2, IL36RN, IL4, IL6, NFKB1, NFKBIL1, NOD2, SLC4A11,
TNF, TNFAIP3, TNFSF10, TSHR
